Skin - Mast cells (cell type enriched in tissue)
Homo sapiens, Human Protein Atlas

Genes (10):
CPA3, SIGLEC8, MRGPRX2, AMHR2, CDK15, MS4A2, RGS13, GATA1, GCSAML, SIGLEC6
